fibrosis of extraocular muscles, congenital, 3b
Homo sapiens, GenCC gene-disease validity submissions

Identifier: MONDO:0800209

Genes (1):
- KIF21A (kinesin family member 21A): limited (autosomal dominant, G2P) PMID:15223798 PMID:18332320
